Gene group: Carbon-nitrogen hydrolases of linear amidines (CNHLAN)
Species: Drosophila melanogaster
Database: FlyBase gene groups
Identifier: FBgg0001336
Parent terms: subgroup of Carbon-nitrogen hydrolases (non-peptidase) (CNHNP)

Members (2):
- arg (arginase)
- CG1764 (uncharacterized protein)
